# B Cell Brain Human

Organism: Homo sapiens
Source: Enrichr library CellMarker 2024
Set type: marker genes of a cell type
Resource: http://bio-bigdata.hrbmu.edu.cn/CellMarker/

Genes (13):
- CD19 (CD19 molecule)
- CD79A (CD79a molecule)
- CD79B (CD79b molecule)
- FCER2 (Fc epsilon receptor II)
- FCRLA (Fc receptor like A)
- HLA-DPA1 (major histocompatibility complex, class II, DP alpha 1)
- HLA-DQA1 (major histocompatibility complex, class II, DQ alpha 1)
- IKZF3 (IKAROS family zinc finger 3)
- JCHAIN (joining chain of multimeric IgA and IgM)
- MS4A1 (membrane spanning 4-domains A1)
- MZB1 (marginal zone B and B1 cell specific protein)
- NUGGC (nuclear GTPase, germinal center associated)
- PTPRC (protein tyrosine phosphatase receptor type C)
